Organism: Mus musculus (genes given as human orthologs)
Source: Harmonizome dataset Allen Brain Atlas Adult Mouse Brain Tissue Gene Expression Profiles
Set type: tissue
Association: gene-tissue associations by differential expression of gene across tissues
Measurement: gene expression by in situ hybridization

High expression (968):
MAPKBP1 CBLL1 PROP1 KNDC1 EHD2 COXFA4L2 ZNF787 ATXN7 KRABD3 COMMD2 CLCA4 ACOT2 SAXO5 PCDHGB2 LOC100132146 PES1 FCGBP CADM3 KMT2A NPAS3 ZNF142 ZRANB1 LIN28A DPF3 TMEM201
EN2 UBN2 PPFIA1 TAF1C CDKN1B OR7A17 ZNF526 MAZ PTPRA THAP12 CNTN6 RPTOR MRTFB LCP2 CCDC28B RPRD1B RBL2 ST8SIA5 NEXN APPL2 CD248 GRIA4 PI16 MTCL1 KCNN3
CATSPER1 CKMT2 SCNM1 SEC31B KRT76 CCNK ZNF775 INTS6 NR1I2 ITPRIPL2 FMC1 CEP120 RIMS1 SNRNP200 SMG1 APH1B UAP1L1 CHN2 PRSS57 POGK RIMS2 VAMP3 SPRY4 CCNT2 ZNF780B
KCNIP4 YPEL2 ZNF445 TBX3 PPARGC1B RELA THRAP3 CERK VGLL1 HCN4 RNF112 HYLS1 KCNT1 BTG1 NREP PITPNM1 VWCE JUP KRT26 GRIK2 RUSC1 DRG2 NFE2L3 TREML1 PCP2
PHC2 MIA3 ARHGAP5 BATF2 ZNF394 UBE2L3 CASQ2 TIMP4 ATP1B2 SESTD1 OR1L8 HNRNPL CDC42BPA CORO2B PMM2 SMARCD2 NEUROD1 LRRFIP1 SPRY3 UBASH3B GIT2 H4C16 ALPK2 DIPK2A SAMD8
ABLIM1 MTSS1 PIGG GLI1 PSPC1 ETV1 ITGB1BP1 MYBPC1 ATN1 TSPAN11 RNF19B RELN PIGS KCNC1 GRM4 ARHGEF37 PCDHAC2 CRHR1 MMP24 DYTN SKIC3 ALS2 GPR180 ORAI3 PREX2
SPTB FMOD B3GNT5 FNBP1 PTPN22 DUSP5 PAQR6 LAMTOR3 CABP4 RABEP1 ST8SIA2 ITGA2 DAO IL16 CCL3L3 GSKIP B3GALNT2 TATDN3 IMPDH1 PHACTR4 C1orf21 PDE5A DCUN1D5 CNR1 PRKG1
SYNE1 RO60 SPATA4 SLC1A6 OGG1 PRAG1 PAGR1 DIDO1 SMC3 EXPH5 PLEKHD1 MPP3 DGKD POLR3K TTLL5 TRPC3 PHF8 LOC100507656 PCSK6 GALNT13 PEX13 CEP126 GPR63 SLC35E1 ERC1
SLC9A3 GFY ZNF219 PCDHGA9 STRN3 PCED1A DYNLT1 LHPP NEUROD2 LGI4 SLC41A3 PPP2R5B CBLN1 THSD7A HOPX ITCH KHNYN SVIL MLLT6 PTPRZ1 MTCH2 SFXN5 GPR37L1 PAXBP1 COL18A1
HIPK3 PCBP4 FOXP4 ZIC1 P2RX4 CALHM2 BLZF1 MAP3K14 AQP4 PHF3 INPP5E STK17B TOLLIP SNRK UGGT2 CBLN3 ARRB1 PTPRR NAV2 FAM107A ZNF687 HIPK2 LRIG1 BPNT1 DOCK9
HSD11B1 SCRN1 TMEM47 ASTN2 KCNK10 KCTD2 MOCOS EIF4E2 DAP FAM107B B9D1 PPP6R2 ATP2A3 SNAPC3 PTCHD4 FOXK2 FNIP2 CHD8 SLC4A4 CALU SELENON NTM PHF2 DPP6 FGF7
OPN3 GDF10 SAT1 CHERP SPOP UPF1 FAM78B HBEGF HERPUD2 FBXO24 PRIMPOL RDH11 CHD7 S100A9 METRN SNX17 TMEM132A LHX1 EXTL2 TFCP2L1 S100A4 ST3GAL2 ZMIZ1 CNPPD1 SLC7A8
CDIN1 HECTD4 CASR SRD5A3 CEP76 GNG13 HOXC13 IBTK NFATC2 MAX LOC390937 GDPD1 SLC20A2 TEX261 ARHGAP20 G6PD DUSP10 RCOR2 TMBIM1 WSCD2 IDE CYTH3 INPP4A PCDHGC3 SLC7A7
CCNI PROK2 EMC7 LCAT PPDPF PTPN9 LRRC20 STAC OPA3 RMDN3 ASPH FAM117A GNA13 PCGF2 MRGPRX4 BRD10 PXN KIT ATXN7L1 JMJD1C STRIP2 RGL3 QRSL1 ZDHHC14 AGTRAP
STK36 PLEKHO1 ERVFRD-1 SYNDIG1 DIPK1B SYBU DGKZ PRDM16 ABCG1 SIX2 SCN2B RPS6KA1 PLXDC1 TOP2B SLC22A4 PPP6R1 BCL6 MTUS1 TSPAN9 CDC42EP4 RNF43 KMT5A CDH22 CEP295NL ZBTB46
SFR1 TOB2 BCAR1 ODF2 SKI MAN2A2 CHGB NAT8B CRTAM TREH PIM1 BTBD3 OR10C1 ARHGEF39 PYCR1 PTPN13 EDNRB IGFBP5 PDE9A DNM3 HOMER3 PCDHGA8 CARD6 TJP2 LURAP1
INPP5B ARHGAP26 CDH15 TMEM145 MRPS15 CCL13 GRID2 EFHB TCF20 GOLIM4 EIF2AK2 SPHKAP LALBA SLC35C1 GLDC SRRM4 SLC25A40 C1QTNF12 PDHX BRPF1 GLIPR1L2 POLR1B PATJ PWWP2A ARAP1
VPS13B TMEM64 KITLG RICTOR COX17 AFF1 ERRFI1 ARHGAP31 CNKSR3 THEM4 PLEKHG2 CA5B PLA2G7 SPRR3 WNT3 GSAP PRPF38B TMEM94 NALF1 PSD2 KRT27 PEPD XRCC1 BICDL1 FCHSD1
HERC3 ACSBG1 PC CXCL14 PIGK GPR55 NWD1 FABP2 MYBPC3 MADD PTAR1 HIF3A TMEM253 MAST1 OR4E2 IL7R VIM ULK1 PDCL CCR7 CDK16 ZFP36L1 A2M TFIP11 AASDH
CDK17 SMOX NOBOX TM6SF1 UQCR10 MLPH SYTL3 SEPTIN2 SALL2 MRPL9 FGD3 PEX10 TMEM41A KCNA6 TXLNB DEGS1 HDAC8 GAREM2 GRIN2C RNF182 ADPRHL1 PDP2 BOC WIZ C20orf141
SLC25A18 RADIL PYGL ALOX5AP LRP8 MYORG CEP72 ITFG2 RNH1 WDR20 SFXN4 PHF5A PALM PHACTR3 INTS12 RFX4 MS4A1 ARFGAP1 HHEX ICMT NUP214 CELF4 MGAT5 ACKR1 HPCAL1
TNC TEX2 GFM2 CHML MRPS25 EEF1AKMT1 TOMM40L ZIC2 CAMKK2 INTS11 TMEM109 DIPK1C LGR4 WDR38 DACH1 RRP1B PLPP6 FAR2 TAF9B ZNF235 UBL7 H1-0 HK2 DCAF6 RPRD2
IL40 PKD2L2 ETFB FRS2 SLC1A3 TRIM10 MEX3D STAP2 ACR TRIM3 SLAIN2 AIFM3 STEAP2 PORCN PIK3CA AKT2 PIEZO1 TCF15 CDK5RAP2 ZNF717 DBNDD2 LMX1A FNDC5 MPEG1 RUNX1T1
EXOC6B CALB2 PLP2 PDE6H MESP2 C1orf198 LAPTM4B DUS3L IPO5 KIF13A SGMS1 SLC66A2 PSORS1C2 MMP25 FSHR GLI2 CDH18 FURIN TBKBP1 PPP1R17 HEPACAM HCN3 TST DCK MYO10
PKP3 FOSL1 KATNB1 PLA2G2F KY GOLGA7B CREG1 KCNK13 CNDP2 GID4 LIN7A SLC30A5 RMND5A TSPAN15 DVL3 SERPINB9 SON PPM1B SRGAP2 PAPPA2 PLXNB2 TRIM29 TPST2 PATL1 TMEM243
SPECC1 PAX2 TSPAN31 PUM2 SELENOS CYP4F12 WHRN USP6NL CAPN15 PRR29 TRMT13 CYP27A1 LXN PCDHB8 BHLHE23 PARP6 ZEB1 VGLL3 CKAP4 RPS6KB2 CELSR1 SEL1L3 APLP2 PTPRM SHANK3
PELP1 THOC2 HCN1 TMEM202 PPTC7 PAX6 PLCH2 SRL INPP5J HEY2 INTU ANGPTL6 DMRTC2 PSCA CEP85 HES3 KRT40 SPSB1 KLF3 ELF3 DDX17 MTMR4 MSS51 SLC6A1 SLC4A5
IGLON5 TMEM89 ZNF3 ARFRP1 SH3RF2 LMNB2 SMARCC2 MRPL49 ZNF32 KCNG4 SLC35D1 RGS8 TMEM108 AKT1S1 ARHGAP33 MON1A PLTP CRKL PHGDH DTX1 CA4 NTN3 VPS37D PJVK ATL2
GOPC ZNF521 ITGA3 PPP1R16B DARS1 PBX1 RAD9A LUZP2 KHSRP GPR137C TM2D2 SRSF11 PHACTR2 HNRNPLL LRCH1 SOX15 ANO6 ZNF799 BNIP5 BZW2 FUNDC2 GBF1 MAPKAPK2 PIK3R3 CIZ1
EML5 MICB SRI CTHRC1 PTPRB AVPR1A KDM2B LRRC71 ZBTB44 CLCN1 SERINC2 LVRN RAPGEFL1 WNK2 PSEN2 TIPE2 AP1AR CD9 TMEM225 PTPRC MCC PAN2 DNAJC12 ZSCAN10 GFOD1
PCYOX1L GPRC5C SCFD1 PCDHGA6 MYEF2 FGFR2 HTRA1 TMEM230 CUL3 P2RY13 SLC7A10 HAS1 ATF7IP SSC5D NHERF1 POLE4 RXYLT1 GJA1 SMC1A CIRSR RAB21 INPP5A NYAP2 OR1S1 PIN4
SRRT FOXA2 JRKL VPS9D1 HTR1B SLC2A1 KRT16 CNBP NEURL1 SERPINB7 DIRAS2 ABHD3 SPIN4 CLDND1 TCHHL1 SAYSD1 DNAJC3 YIF1B CTBP2 TPP2 RHOT1 LATS1 SAXO6 ATP4B AMER3
DFFB INCA1 TUBGCP4 SH2B1 MARCHF4 GAREM1 SUZ12 PIKFYVE USP28 HCFC1R1 SRCAP HOXA3 MAVS SOCS5 PIGT SHISA6 CNPY1 IREB2 MIER1 SLC12A3 NECTIN1 SUN1 IER3 NTN1 PLA2G2E
SERF2 MPZL1 KRT84 SEC61A1 OR3A3 UPK2 UNK PNPLA3 POFUT2 NRG2 RIMS3 LINGO3 SCYL2 MRPL46 ARHGDIB ARAP2 EBF1 LRRC63 MFAP3L ZSWIM9 HDAC10 ZNF865 SLC24A4 ZNF12 WASF3
MLXIP ZNF567 NAAA AIG1 NCAPD3 UBTF TMEM179B NUMA1 FGF14 RBPJL TFAP2B PLCB3 LHFPL3 IGF1R PDCD2L F5 SLC29A4 LDAH TMEM174 C5orf15 AUTS2 DNHD1 TBC1D22B SLC19A1 ARL6IP6
KCNJ10 POLR3G FXR2 TBC1D4 THOC7 TRMT9B TTC1 GID8 NFIC LOC101929469 ECE1 FRMPD4 KLHL9 STXBP5L RAB5B GTPBP10 SLC9A5 FOXO3 PRM3 ADCY1 MALT1 BTBD1 SYNE2 PLA2G4D HTR5A
FREM1 NXT2 NLRP10 GOLPH3 PCDHGA3 RHOD CXCR1 TFF1 SNED1 CD70 SETD7 ADAMTS4 ST18 DBI VASN NFE2 PVALB RAB43 INCENP MXRA8 TCEAL7 SMARCAL1 WFDC5 GAL3ST3 NUP153
ROBO3 ADAMTSL1 TUT4 C20orf173 TMEM204 COL27A1 COL5A1 SYVN1 EXOSC1 HSPA14 TMEM69 SEMA6D TIGD5 RAG2 MOB4 SEC14L2 PPP2R2C CDCP1 VMAC MEGF10 CSDC2 NUP210L PILRB PTCHD1 ELOVL4
TERF2 ANAPC11 ADGB DACT1 AGFG2 DNER TRIL LHX9 FRRS1L SEPTIN3 KAT6A SIAH2 ODR4 LATS2 CCDC137 DMXL1 GRM1 CNOT9

Low expression (621):
KISS1, PRF1, HOXA4, MYOCD, TSPAN10, ZFP64, BARD1, ASXL3, CAV3, PCDHA7, RFC4, CDC14B, ARPC1B, ZNF524, XPO7, CASP4, NUDT16, ARHGAP19, HTR2A, EVC, RBL1, KCNT2, SART1, BEND7, SFXN2,
CD163, ACOT12, FANCL, EPCAM, PGM2, TNFRSF19, PAOX, KLK9, P2RY12, GNG2, CHEK1, TGFB1I1, AHRR, LRIT2, N4BP2L1, TFPT, CD300LB, ARFIP2, EXOSC2, SH3GL3, PRG2, FMO1, LMAN1L, ANKRD17, DUSP26,
CRNKL1, ANGPT2, LRFN3, CYP8B1, IL34, PDE1A, FCER2, AURKC, GSTO2, CXCL13, RAB9A, PRPF38A, TWF2, FUCA2, KLHL5, CCN5, GTF3C5, PDLIM7, CD3E, PUS10, NECTIN3, ABCB7, LRRC25, ALOX12, APOA5,
ARHGAP4, RBM19, PNMT, GADL1, TRPC6, SSBP4, BCL2L2, ASIC3, ARR3, CAPN6, PPP1R12A, UGT2A1, DR1, MRNIP, PSMB8, CCN3, PTH2R, RPS19, STRIP1, MED7, PCGF6, TEKT3, BPIFB3, ADCK5, HTR1A,
NVL, GRIN2B, PAK3, C9orf43, FERMT1, TRRAP, MEMO1, ARPC1A, TXNRD2, ASIC4, ASPDH, NOL3, F8, WNT2, SERPINB13, AMACR, LEF1, GDF5, RALGPS2, RPS28, SSH3, POMGNT2, TERF1, SNX11, NME3,
PARVG, GALNS, CCR6, CIAO3, SNAPC1, DLX6, CIB2, CALCRL, SLC17A8, RPS23, NARS2, PECR, CRTAC1, FRAT1, STK32C, MIMS2, CSMD1, GALNT16, ATXN7L3B, RSU1, XPO1, POLR2K, C3orf52, DSC2, ALX3,
CD86, POU2F2, ZC3H14, ARHGEF16, LINGO1, CNNM3, CSNK1E, MTERF4, CST5, MTIF2, EIPR1, UTP4, PSMA7, MATCAP2, ACCS, USP11, PRICKLE2, MLLT11, KDM4B, RALBP1, B3GALNT1, IFITM3, RASSF7, MC4R, GRPR,
FTSJ3, CDC14A, PEX12, STMN1, ARHGDIA, NPHP1, TIPIN, AFG1L, BMP4, FHL5, CARM1, F2RL2, FOXM1, IL18BP, PHKA2, VPS54, ADRB1, PRPF3, SLC6A7, KCNB1, PRR15L, LANCL2, HSPA13, POLR1H, HS6ST3,
CCDC28A, ATP1B4, TUBA1B, NECAB2, AGBL3, DEDD, CEP63, RPS27L, ZNF189, WDR47, SENP7, PLD3, AURKA, BNIP3L, SYN1, DDHD1, CD5, KLHL21, RPS21, PLD4, GGA2, GABRB1, CD300C, NUDT15, ARPP21,
CCNB3, ZFP42, MACIR, MIXL1, HCAR1, RPL5, PPARA, PRDM1, ARF6, SWI5, TANGO2, MSLN, EIF4ENIF1, ZNF250, GABRB3, NPY1R, RIMBP2, RIOK3, HACE1, ADD1, NECAB1, FGR, TLX1, KCTD4, EXOSC7,
TMC1, HSD17B13, OBI1, CDRT4, CACNB1, CALHM5, ABHD17C, CYB5B, CYP1A1, BATF3, WDR1, TRO, SERPINA10, CCN4, TRPC4, B4GALT3, KEL, AASDHPPT, KCNV2, G3BP2, SMURF1, CDC42EP2, HAO2, TSEN34, CMTR1,
SPDEF, DYNLL1, C19orf44, WDR12, IL20RB, TAF9, CHMP1A, RGS4, OR8H1, SLC1A1, NUCB2, MFAP2, SLX9, VIP, WDR74, SDS, RAB27B, TSPO2, FABP5, ARMC12, GCK, ENAH, NHLH1, ADAMTS19, ATG2B,
GPRASP3, UNC119, XXYLT1, ACTL6B, KCNA5, LIME1, ASPHD2, HINT2, UNC45A, NCK2, ALDH1B1, WDR91, ULK3, AK5, ERBB4, THBS3, ARHGEF25, TP53INP1, GPER1, TMC6, TMEM179, GIMAP8, PPFIA3, ARF5, CMPK1,
CRABP1, RPL8, MCM7, DDI2, PLA2G6, BTRC, NLE1, CAAP1, DKK3, DNAJC13, C1orf185, ASCL2, TMEM248, DNAJC8, KEAP1, AMHR2, MAP1S, NT5C, TRA2B, VSNL1, CPNE6, HNRNPD, PLK4, KCNIP2, HNMT,
AMOTL1, PPIA, NUDCD3, IFT70A, BMAL2, DRC3, PLSCR1, PNLIPRP2, MATK, COMT, DOCK2, EVI2B, ALPK1, TCTN3, DMTN, GPR82, HMGB4, FDFT1, CFAP418, RHBDD2, CNN1, GPR85, IFIT1B, ALDOB, RCC1,
CD2BP2, MTERF2, RPL23, ATP11B, TBC1D14, UBE2E3, GPC1, DSG1, NKAPD1, RPS15, NR0B1, ADAT1, GABRG3, KLHL10, PRKAR2B, FAM3C, PTF1A, AP1S1, FAM120C, SNTG1, VPS28, SERPINI2, DCXR, HES5, DEPDC1B,
YBEY, BDNF, LCN2, SHQ1, CARTPT, PPP1R35, HSP90AB1, CENPB, GBX1, IFT74, NOP56, NEIL2, PRKAR1B, TMEM175, RBM6, NMT1, CACNA1H, AADAT, ARHGAP27, AKAP1, PSME1, MINAR2, MYPN, MUC15, WDR11,
RBMX2, TMEM160, SND1, C1D, ANXA13, PRELID1, IFT56, MSL3, GABRA4, SCOC, DHX30, CAMTA1, MBD3L1, RXFP3, CLTA, LINS1, PACS1, CCDC32, S100PBP, NDUFB9, C18ORF21, CLEC1A, MYH11, PTPN11, TRMT6,
SATB1, HP1BP3, S100A10, CYP4F22, TMEM131L, EZH1, FAM171B, ANKRD46, DDX42, HOOK2, SMC5, SLC22A1, FBP2, ENTPD5, ITGA2B, EVL, WT1, PTPRN, CPLANE1, BNC1, LMBRD1, SLCO1A2, ZFYVE19, DDX39A, PNLIP,
KCNJ2, ACP2, ZMYND15, FBXO22, CYP3A5, DNAJB9, CHIC2, DPF1, GABRR1, YME1L1, CYP51A1, TRAK2, GNL1, RALYL, CNOT10, MTMR10, FBXO45, ASB15, PADI6, BCL2L10, MPO, AKAP3, HOXB4, CCL4, ZXDC,
TGIF2LX, ASAH1, CDH8, WDR4, SAA2-SAA4, SEC61A2, CA3, CWC25, INSYN2A, HRAS, CHRNA2, TSLIG3C, WDR45, ITGA10, FZD6, CREB5, NLRX1, CPA4, AP2A2, SINHCAF, BID, C1orf54, CST7, DBNL, BORCS5,
RPAP3, LRRC7, RPS6KA4, EPM2AIP1, DENND4A, SNX8, CATSPERZ, PAM, CNTNAP2, TFR2, PSMD3, PIK3R5, ANKRD10, TCAF1, OR2T1, LYRM2, STXBP6, RRP7A, ARID3B, TOR1AIP2, CHCHD6, ACP7, PCDHA9, AP2S1, TUBG2,
NFRKB, CREBRF, IL18R1, KANSL2, KISS1R, MATN4, RSAD1, CDK9, RAB6A, PARD6B, GSTM3, NIPAL2, LRRC45, GFPT2, ZNF773, PGRMC1, MAP2K2, CCDC15, TOMM20, TCEA2, AGER, CARD11, RSPH4A, IL27, PRDM9,
THAP4, NOP16, SMPD3, STRA8, GTF2H3, ADAM29, PPAN, TENT5A, BCL11B, ACO1, LTA4H, FGFBP1, RGS18, LHFPL2, BICDL2, CPNE5, CDKN2C, SH3BP5L, SPATA24, CUTC, HGD, VPS35, N4BP2L2, CBX5, UCHL1,
BRINP3, GET4, VIT, VPS11, YY1, WNT5A, ABCD1, COA3, QRFPR, COX7A2L, SUMO1, PRRC1, CHST1, UTP15, RPL27A, SLC22A17, ZNF410, LTO1, GABRA3, HNF4A, CSMD3

Set: periventricular stratum of cerebellar vermis
